# USF3 (upstream transcription factor family member 3)

Organism: Homo sapiens
Source: ChEA3 tissue library, all tissues
Content: genes co-expressed with the factor in samples of this tissue

Co-expressed genes (300):
VPS13C, XRN1, HERC1, PHC3, N4BP2L2, INO80D, ZNF264, KMT2C, ATM, AKAP13, UBR2, REL, HAPSTR1, SSH2, KAT6A, CFLAR, TOR1AIP2, SMG1, SNX13, TET2, AGO3, CEP350, MDM4, AP000769.1, RICTOR,
SOS2, SFT2D2, BIRC6, PCMTD1, HIVEP1, MAP3K2, MBD5, NRDE2, UTRN, HELB, USP15, EP300, RP11-437B10.1, BLOC1S6, VPS13B, NFAT5, ZNF451, KIAA1328, BLTP1, MED13L, TMEM14EP, AAK1, ZC3H6, JMJD1C, NIN,
MYCBP2, CREBRF, CYB5R4, SYNE2, PTEN, ATXN7, CHD2, ZNF652, MTRNR2L6, RALGAPA1, RPAP2, ZBTB37, FSIP2, KLHL24, UBXN7, HELZ, ANKRD44, ZNF280D, KDM7A, VCPIP1, TMEM182, ATP9B, PRDM2, MTRNR2L1, SPG11,
FAM228B, KMT2A, EPC1, SLC12A6, MPV17L, TCP11L2, MTRNR2L8, SMG1P1, SLFN12L, FRK, SULT1B1, FAM241A, LNPEP, LRRFIP1, RGPD5, PDS5B, SMCHD1, VPS13A, MAP3K1, PIAS1, ARID2, ARID1B, CPEB4, PSMD10P1, NCOA1,
MACF1, TNRC6B, RREB1, YPEL2, TMEM212, RESF1, ASTN2, ANKRD20A19P, DOCK8, ELF2, KDM5A, GVINP1, PTPRC, MBNL1, STK4, EDEM3, APOL6, CREBBP, POU5F2, B4GALNT2, BRD10, MGA, RABGAP1L, STON2, ADAMTSL3,
ARFGEF1, MED13, ALPK1, CCDC125, VPS13D, HECA, BRAF, HOOK3, SCAF11, MORC3, TMLHE, MTRNR2L10, RMND5A, MLNR, CFAP69, PPM1A, BICRAL, LYST, HTN1, INTU, ACOT11, ZNF549, TCAF2, TMEM33, WASHC4,
ETV6, ZBED6, EGLN1, OLA1P3, FNIP1, BOD1L1, ODF2L, CYLD, USP24, PIK3CG, LPP, AFF1, TTC39B, MIPOL1, TMEM154, MR1, SCAF8, SORL1, RIOK3, AC010150.1, FRYL, ELK4, RIN2, SAR1B, RBM33,
CEACAM4, SNX29, PDE3B, DDX6, CLIP1, USP34, FTO, PCM1, LIN7C, THUMPD1, RANBP2, RP11-1023L17.1, TSPYL1, MARF1, RNF213, CCDC30, KAT6B, RP11-9J18.1, PIP4K2A, TEX9, CHD1, GATAD2B, DOCK11, NIPBL, AMER3,
RASEF, ERBIN, HIPK3, APOL4, TRAPPC2, CSNK1A1, KMT2E, MIER1, R3HDM2, GOLGB1, USP25, WDPCP, RP11-206F17.2, ALMS1, WNK1, GPBP1, LATS1, AC013264.1, CATSPER2, TIGD1, KANSL1L, CLOCK, TTC21B, NEDD4, RCAN3,
AKAP9, EFCAB3, PTPN3, ROCK1, RC3H1, ZNF442, TP53INP1, RNF169, RNF217, EIF4E3, ARB2A, PCNX1, TMEM45A, CDC42SE2, DENND4C, RAB21, WTIP, DENND4A, RP11-124L9.2, RP11-646I6.3, LCOR, ZCCHC2, AKR1B15, RELL1, TAF1,
DICER1, DYRK1A, KCNA7, ASB3, SLMAP, CLASP1, NKTR, ZNF670-ZNF695, AEBP2, CLK1, CLN5, PCDHGA8, ZNF519, FRY, RP11-29H23.7, TLK1, WDFY3, CR1, ERVW-1, UBN2, ZNF814, PARP14, BBIP1, RP11-10O17.1, ZNF37A,
SMAD2, SETD2, RALGAPA2, AL023806.1, SYNE1, TMED4, CELF2, PRKCH, NSD3, CCDC122, TFPI, NHLRC2, CDKL5, ZBTB43, PRRC2C, WHAMMP3, DNAJB14, HECTD4, UBR3, WHAMM, ZNF621, NR2C2, GABPB2, FGF12, HIPK1
